Organism: Schizosaccharomyces pombe
Source: Gene Ontology annotations
Aspect: molecular function
Evidence codes: EXP inferred from experiment; IBA biological aspect of ancestor; IC inferred by curator; IMP mutant phenotype; ISO sequence orthology; ISS sequence or structural similarity

Genes annotated directly (10):
- bye1: enables, ISS
- eaf1: enables, EXP PMID:29032152; EXP PMID:30102332; IBA
- ebp1 (protein Ebp1): enables, EXP PMID:30102332
- elc1 (elongin C): enables, IC
- ell1: enables, EXP PMID:29032152; EXP PMID:30102332
- pof4 (putative elongin-A Pof4): enables, IC
- SPOM_SPAC1B3.02C: enables, ISO
- spt4: enables, EXP PMID:19460865
- spt5: enables, EXP PMID:19460865; IMP PMID:28366642
- tfs1: enables, IBA

GO term: transcription elongation factor activity
A molecular function that stimulates the elongation properties of the RNA polymerase during the elongation phase of transcription. A subclass of transcription elongation factors enable the transition from transcription initiation to elongation, while another class rescue stalled RNA polymerases.
Identifier: GO:0003711
Parent terms: is a transcription regulator activity
